Disease: hereditary spastic paraplegia 23
Species: Homo sapiens
Database: Alliance of Genome Resources disease annotations
Description: A hereditary spastic paraplegia that has material basis in variation in the chromosome region 1q24-q32.
Identifier: DOID:0110774
Synonyms: Abdallat Davis Farrage syndrome; Abdallat syndrome; Lison syndrome; spastic paraparesis, vitiligo, premature graying, characteristic facies; Spastic paraparesis-vitiligo-premature graying-characteristic facies syndrome; spastic paraplegia 23
Parent terms: is a autosomal recessive disease; is a vitiligo; is a hereditary spastic paraplegia; is a Facies
Evidence codes: IAGP association of genotype and phenotype

Associated genes (1):
- DSTYK (dual serine/threonine and tyrosine protein kinase): implicated, IAGP
